RCE1 (Homo sapiens): relations recorded in curated interaction databases

RCE1 interacts with BBS4 (IntAct/BioGRID) [PMID 27173435]; ESR1 (IntAct/BioGRID) [PMID 31527615]; ESR2 (BioGRID) [PMID 29509190]; FHIP1A (IntAct) [PMID 34882091]; HSCB (IntAct/BioGRID) [PMID 28380382]; RNF123 (BioGRID) [PMID 29676528]; SPPL2B (BioGRID) [PMID 33961781]; TGFBR2 (BioGRID) [PMID 28443643]; TGOLN2 (BioGRID) [PMID 35696571].